UNII-HP16WVP23Y
Homo sapiens, DSigDB

Evidence: PubChem bioassay activity

Targets (1):
- TDP1 (tyrosyl-DNA phosphodiesterase 1): Potency 10.5931 uM; Potency 14.9631 uM
